Compound: levorphanol
Species: Homo sapiens
Database: DrugCentral

Targets (14):
- GRIN1 (glutamate ionotropic receptor NMDA type subunit 1): pIC50 5.6; ion channel
- GRIN2A (glutamate ionotropic receptor NMDA type subunit 2A): pIC50 5.6; ion channel
- GRIN2B (glutamate ionotropic receptor NMDA type subunit 2B): pIC50 5.6; ion channel
- GRIN2C (glutamate ionotropic receptor NMDA type subunit 2C): pIC50 5.6; ion channel
- GRIN2D (glutamate ionotropic receptor NMDA type subunit 2D): pIC50 5.6; ion channel
- GRIN3A (glutamate ionotropic receptor NMDA type subunit 3A): pIC50 5.6; ion channel
- GRIN3B (glutamate ionotropic receptor NMDA type subunit 3B): pIC50 5.6; ion channel
- OPRD1 (opioid receptor delta 1): pKi 8.38; gpcr
- OPRK1 (opioid receptor kappa 1): pKi 8.64; gpcr
- OPRM1 (opioid receptor mu 1): agonist; mechanism of action; pKi 9.68; gpcr
- SCN1A (sodium voltage-gated channel alpha subunit 1): pIC50 4.6; ion channel
- SCN2A (sodium voltage-gated channel alpha subunit 2): pIC50 4.6; ion channel
- SCN3A (sodium voltage-gated channel alpha subunit 3): pIC50 4.6; ion channel
- SLC22A1 (solute carrier family 22 member 1): pIC50 5.1; transporter
